Organism: Homo sapiens
Source: Harmonizome dataset GO Biological Process Annotations 2023
Set type: biological process
Association: gene-biological process associations from curated gene annotations
Measurement: association by literature curation

Genes (365):
FBXW5, HERC2P3, SIRT1, UBE2C, TRIM43B, MARVELD3, TRIM43, MKRN2, RANBP2, KEAP1, UBE2E2, TRIM24, TRIM52, ATG7, PINK1, HERC6, ASB11, ZMIZ2, DTX2, DET1, KLHL20, RNF41, AREL1, TRIM48, TRIM28,
RNF138, ENC1, RNF168, TRIM69, UBE2N, ASB9, FBXL2, TRIM50, CHFR, COPS6, KLHL3, DCUN1D5, TRIM60, RNF135, KLHL24, HECW2, SMC6, CUL4B, STUB1, FBXW7, SH3RF2, TRIM31, TRIM41, RNF6, CDK5RAP3,
PCNP, TRIM10, PRKN, UBE2B, RBBP6, RNF157, TRPM4, KLHL2, PIAS3, MEFV, TRIM51G, KLHL21, RNF223, KLHL8, TRIM72, KLHL18, TRIM21, RNF111, FBXO25, FBXL3, DDRGK1, HERC5, TMEM129, UBA52, RNF212,
RNF43, ANAPC16, EID3, VHL, HECW1, KLHL41, COPS3, FBXW11, TRIML1, RNF103, STX1A, KLHL9, LOC646862, ASB2, UBA3, USP5, NEDD8, ANAPC7, PJA2, FBXO7, UCHL3, URM1, COPS4, BSPRY, CRBN,
FBXO32, SUMO3, FBXW8, ZNRF3, SYVN1, C10orf90, SUMO1, MKRN3, UBA1, ZNF451, UBD, SLF1, TRIM54, PCMTD1, CBX4, CCAR1, TRIM49, DDB1, UHRF2, CDC34, UBE2L6, SPSB4, TRIM64, PIAS1, RPS27AP5,
DCAF15, RNF208, USP9X, SKP1, NUB1, ZSWIM8, MIB2, FBH1, MKRN4P, MDM2, SLF2, TRIM44, ATG10, UBA7, HERC2, NFE2L2, TOPORS, CNOT4, ASB5, MYLIP, NAE1, SDE2, VCPIP1, SPSB1, DTX4,
PIAS2, SUMO4, ANKRD9, COPS8, TRIM13, TRIM40, TRIM64B, ZNF598, BRCA1, CCNF, CUL7, OS9, MSL2, CUL9, TRIM27, NEDD4L, NSMCE2, RNF126, MIB1, RBX1, RNF113A, FBXO10, MOCS3, BIRC7, SENP1,
UBE2L3, FBXL5, ARIH2, MARCHF2, CUL1, COPS5, UBE2I, CUL4A, HDAC4, TSPAN17, HACE1, CUL5, RNF183, TRIM39, UBE2E1, VPS18, UBA6, MAGEF1, TRIM14, SHPRH, SH3RF1, TRIM47, RNF139, EYA1, RNF152,
TRIM74, MARCHF3, RACK1, UBB, TRIM32, FBXL15, UFL1, RFWD3, TRIM33, OTULIN, ARRDC1, RPS27A, FBXL17, TRIM49B, TRIM7, DCUN1D4, WWP2, RNF115, ITCH, SH3RF3, TRIM11, TRAIP, RNF151, NEUROD2, LZTR1,
TRIM75, KLHL7, BTRC, KCTD10, ABCB11, NFX1, RFPL4B, TRIM26, SMURF2, FBXO11, RNF220, ATG3, ARRDC4, TRIM15, PLK1, TRIM17, ARRB2, TRIM23, RNF25, TRIM64C, CUL3, BCL11A, RNF39, TRIM4, FBXO45,
IFIH1, CBL, COPS7B, VCP, MYCBP2, HERC4, COPS2, LOC284023, LOC122319436, ARIH1, EGR2, MGRN1, TRIM49C, GPS1, RNF212B, GAN, UFC1, RNF34, UBE2F, TRAF7, DCUN1D1, CBLL1, FBXL21P, UVSSA, MKRN1,
EIPR1, AKTIP, SAE1, HDAC9, CUL2, PML, COPS7A, KCTD13, KLHL13, UFM1, MDM4, RNF213, NEDD4, HLTF, RCHY1, HERC3, TRIM35, KIAA1586, SUMO2, SPSB2, RNF14, ZMIZ1, SMURF1, NSMCE3, LMO7,
CBLC, KLHL25, FBXO4, PDZRN3, SMC5, TRPC4AP, ASB1, TRIM49D1, UBE2V2, WWP1, UBE2D3, UBR3, ISG15, CBLL2, FBXO2, RLIM, ASB12, MUL1, FBXO24, TNFAIP1, BARD1, ANAPC11, SENP5, RNF26, TRIM73,
MARCHF6, RNF181, UBR1, TRIM77, UBE2M, RANGAP1, USP7, ZBED1, TRIML2, RNF7, TRIM63, CAND2, UBA2, TRIM55, ELOC, NSMCE4A, RNF44, NSMCE1, UBE2D2, RPGR, VPS11, FBXL7, RNF144A, BIRC6, TRIM61,
RNF38, DTX1, CAND1, FBXO9, DCUN1D2, ARRB1, RNF182, TRIM51, DCUN1D3, BRAP, UBE2D4, UBA5, PIAS4, SUMO1P1, TRIM62

Gene set: protein modification by small protein conjugation
A protein modification process in which one or more groups of a small protein, such as ubiquitin or a ubiquitin-like protein, are covalently attached to a target protein. (Gene Ontology, GO_0032446)
Link: http://amigo.geneontology.org/amigo/term/GO_0032446
